AV node cell-bundle of His cell adhesion involved in cell communication
Mus musculus, Gene Ontology annotations

The attachment of an AV node cell to an bundle of His cell via adhesion molecules that results in the cells being juxtaposed so that they can communicate.

Identifier: GO:0086072
Synonyms: atrioventricular node cell-bundle of His cell adhesion involved in cell communication
Parent terms: is a heterotypic cell-cell adhesion; is a cardiac muscle cell-cardiac muscle cell adhesion; part of AV node cell to bundle of His cell communication
Aspect: biological process
Evidence codes: IMP mutant phenotype

Genes annotated directly (1):
- Cxadr (coxsackie virus and adenovirus receptor): involved in, IMP PMID:18636119
